Set: Ectopia Lentis
Species: Homo sapiens
Database: Harmonizome dataset CTD Gene-Disease Associations
Description: Dislocation or malposition of the crystalline lens of the eye. A partial displacement (or dislocation) of the lens is described as a subluxation of the lens, while a complete displacement is termed luxation of the lens. A complete displacement occurs if the lens is completely outside the patellar fossa of the lens, either in the anterior chamber, in the vitreous, or directly on the retina. If the lens is partially displaced but still contained within the lens space, then it is termed subluxation. (Human Phenotype Ontology, HP_0001083)
Link: http://ctdbase.org/detail.go?type=disease&acc=MESH:D004479
Set type: disease
Association: gene-disease associations by manual literature curation
Measurement: association by literature curation

Genes (1):
FBN1
